Organism: Homo sapiens
Source: CellMarker 2.0
Tissue: Blood
Condition: normal

Marker genes (9):
- MYC (MYC proto-oncogene, bHLH transcription factor): experiment (PMID 32351704)
- LEF1 (lymphoid enhancer binding factor 1): experiment (PMID 32351704, 35061012)
- SELL (selectin L): experiment (PMID 32351704)
- MAL (mal, T cell differentiation protein (MAL blood group)): experiment (PMID 32351704)
- NOSIP (nitric oxide synthase interacting protein): experiment (PMID 32351704)
- SOCS3 (suppressor of cytokine signaling 3): experiment (PMID 32351704)
- CCR7 (C-C motif chemokine receptor 7): experiment (PMID 32351704, 35061012)
- TCF7 (transcription factor 7): experiment (PMID 32351704)
- TSHZ2 (teashirt zinc finger homeobox 2): experiment (PMID 32351704)

Cell type: Naive CD4 T cell, Blood
Papers: Single-cell RNA sequencing reveals the heterogeneity of liver-resident immune cells in human. Cell discovery 2020 (PMID 32351704) | Single-cell immune profiling reveals functional diversity of T cells in tuberculous pleural effusion. The Journal of experimental medicine 2022 (PMID 35061012)
